# neural crest cell migration involved in autonomic nervous system development

Organism: Danio rerio
Source: ZFIN single-gene phenotypes, by affected structure or process
Aspect: biological process

Any neural crest cell migration that is involved in autonomic nervous system development.

Genes whose perturbation gives this phenotype (4):
- bmp2b (bone morphogenetic protein 2b): (decreased process quality) zf15Tg + MO5-bmp2b ZDB-PUB-191219-8; (decreased process quality) WT + MO5-bmp2b ZDB-PUB-191219-8
- meis3 (myeloid ecotropic viral integration site 3): (decreased process quality) AB + MO1-meis3 ZDB-PUB-150912-13; (decreased process quality) s870Tg; vu234Tg + MO1-meis3 ZDB-PUB-150912-13; (decreased rate) s870Tg; vu234Tg + MO1-meis3 ZDB-PUB-150912-13
- arl6ip1 (ARL6 interacting reticulophagy regulator 1): (disrupted) AB + MO1-arl6ip1 + MO4-tp53 ZDB-PUB-120326-14; (disrupted) AB + MO1-arl6ip1 ZDB-PUB-120326-14
- ret (ret proto-oncogene receptor tyrosine kinase): (decreased process quality) ret<hu2846/+>; nksagff234aGt; nkuasgfp1aTg ZDB-PUB-161203-14; (disrupted) ret<hu2846/hu2846> ZDB-PUB-161203-14; (disrupted) ret<hu2846/+> ZDB-PUB-161203-14

Identifier: GO:1901166
Parent terms: is a neural crest cell migration; part of autonomic nervous system development
